Organism: Macaca mulatta
Source: Gene Ontology annotations
Aspect: biological process
Evidence codes: IEA electronic annotation

Genes annotated directly (1):
- GUCY1A1 (guanylate cyclase 1 soluble subunit alpha 1): involved in, IEA

GO term: retrograde trans-synaptic signaling by nitric oxide, modulating synaptic transmission
Modulation of synaptic transmission by cell-cell signaling from postsynapse to presynapse, across the synaptic cleft, mediated by nitric oxide.
Identifier: GO:0098925
Parent terms: is a retrograde trans-synaptic signaling by nitric oxide; is a trans-synaptic signaling by nitric oxide, modulating synaptic transmission
